glycogen granule (GO:0042587)
Homo sapiens, miEAA, GO Annotations indirect mature

microRNAs (67):
- hsa-let-7b-5p
- hsa-miR-1226-3p
- hsa-miR-1236-3p
- hsa-miR-1237-3p
- hsa-miR-1238-3p
- hsa-miR-1248
- hsa-miR-1302
- hsa-miR-1321
- hsa-miR-150-5p
- hsa-miR-186-3p
- hsa-miR-193b-5p
- hsa-miR-197-3p
- hsa-miR-2116-3p
- hsa-miR-26a-5p
- hsa-miR-3155a
- hsa-miR-3155b
- hsa-miR-3170
- hsa-miR-4264
- hsa-miR-4298
- hsa-miR-4691-5p
- hsa-miR-4713-5p
- hsa-miR-4739
- hsa-miR-4756-5p
- hsa-miR-4768-5p
- hsa-miR-4777-5p
- hsa-miR-484
- hsa-miR-5004-5p
- hsa-miR-518d-5p
- hsa-miR-518e-5p
- hsa-miR-518f-5p
- hsa-miR-5193
- hsa-miR-5197-3p
- hsa-miR-519a-5p
- hsa-miR-519b-5p
- hsa-miR-519c-5p
- hsa-miR-520c-5p
- hsa-miR-520g-3p
- hsa-miR-520h
- hsa-miR-522-5p
- hsa-miR-523-5p
- hsa-miR-526a-5p
- hsa-miR-532-3p
- hsa-miR-5587-5p
- hsa-miR-5681a
- hsa-miR-622
- hsa-miR-627-3p
- hsa-miR-6508-5p
- hsa-miR-6515-3p
- hsa-miR-660-3p
- hsa-miR-670-3p
- hsa-miR-6749-3p
- hsa-miR-6778-5p
- hsa-miR-6792-3p
- hsa-miR-6801-5p
- hsa-miR-6817-3p
- hsa-miR-6832-5p
- hsa-miR-6833-3p
- hsa-miR-6849-3p
- hsa-miR-6855-5p
- hsa-miR-6868-3p
- hsa-miR-6873-3p
- hsa-miR-6890-5p
- hsa-miR-7106-5p
- hsa-miR-7110-3p
- hsa-miR-7154-3p
- hsa-miR-8067
- hsa-miR-942-5p
